Phenotype: Right ventricular failure
Species: Homo sapiens
Database: Human Phenotype Ontology gene annotations
Description: Reduced ability of the right ventricle to perform its function (to receive blood from the right atrium and to eject blood into the pulmonary artery), often leading to pitting peripheral edema, ascites, and hepatomegaly.
Identifier: HP:0001708
Synonyms: Impaired right ventricular function; Right ventricular impairment; Right-sided heart failure
Parent terms: is a Abnormal right ventricular function

Genes with this phenotype in their diseases (17):
- GATA6 (GATA binding protein 6): Atrial septal defect, ostium secundum type (ORPHA:99103, very rare)
- MYH6 (myosin heavy chain 6): Atrial septal defect, ostium secundum type (ORPHA:99103, very rare)
- SDHD (succinate dehydrogenase complex subunit D): Carcinoid syndrome (ORPHA:100093, occasional)
- TBX20 (T-box transcription factor 20): Atrial septal defect, ostium secundum type (ORPHA:99103, very rare)
- GATA4 (GATA binding protein 4): Atrial septal defect, ostium secundum type (ORPHA:99103, very rare)
- NKX2-5 (NK2 homeobox 5): Atrial septal defect, ostium secundum type (ORPHA:99103, very rare)
- CAPNS1 (calpain small subunit 1): primary pulmonary hypertension 6 (OMIM:620777, 1/4)
- ATRX (ATRX chromatin remodeler): Neuroendocrine tumor of stomach (ORPHA:100075, very rare)
- ACTC1 (actin alpha cardiac muscle 1): Atrial septal defect, ostium secundum type (ORPHA:99103, very rare)
- BMPR2 (bone morphogenetic protein receptor type 2): pulmonary hypertension, primary, 1 (OMIM:178600, very frequent)
- TTN (titin): Classic multiminicore myopathy (ORPHA:324604, occasional)
- EIF2AK4 (eukaryotic translation initiation factor 2 alpha kinase 4): Pulmonary capillary hemangiomatosis (ORPHA:199241, frequent)
- SLC34A2 (solute carrier family 34 member 2): Pulmonary alveolar microlithiasis (ORPHA:60025, occasional)
- MYH7 (myosin heavy chain 7): Classic multiminicore myopathy (ORPHA:324604, occasional)
- TLL1 (tolloid like 1): Atrial septal defect, ostium secundum type (ORPHA:99103, very rare)
- SELENON (selenoprotein N): Classic multiminicore myopathy (ORPHA:324604, occasional)
- CITED2 (Cbp/p300 interacting transactivator with ED-rich tail 2): Atrial septal defect, ostium secundum type (ORPHA:99103, very rare)
